Gene list: Positive rheumatoid factor polyarthritis
Species: Homo sapiens
Database: Enrichr library Rare Diseases GeneRIF Gene Lists
Set type: genes associated with a disease
Resource: https://www.ncbi.nlm.nih.gov/gene/about-generif

Genes (131):
- IL10 (interleukin 10)
- SELE (selectin E)
- TNFSF13 (TNF superfamily member 13)
- HLA-DRB1 (major histocompatibility complex, class II, DR beta 1)
- ICAM3 (intercellular adhesion molecule 3)
- CCR5 (C-C motif chemokine receptor 5)
- HLA-B (major histocompatibility complex, class I, B)
- TP53 (tumor protein p53)
- HLA-DQB1 (major histocompatibility complex, class II, DQ beta 1)
- HLA-DPB1 (major histocompatibility complex, class II, DP beta 1)
- COMP (cartilage oligomeric matrix protein)
- IRF5 (interferon regulatory factor 5)
- IL12A (interleukin 12A)
- AICDA (activation induced cytidine deaminase)
- EGR2 (early growth response 2)
- STAT4 (signal transducer and activator of transcription 4)
- VDR (vitamin D receptor)
- TNF (tumor necrosis factor)
- IL1RN (interleukin 1 receptor antagonist)
- F3 (coagulation factor III, tissue factor)
- ENO1 (enolase 1)
- P2RX7 (purinergic receptor P2X 7)
- CXCL12 (C-X-C motif chemokine ligand 12)
- LCE3C (late cornified envelope 3C)
- CX3CL1 (C-X3-C motif chemokine ligand 1)
- FCGR2A (Fc gamma receptor IIa)
- TNFSF13B (TNF superfamily member 13b)
- MMP3 (matrix metallopeptidase 3)
- CXCL13 (C-X-C motif chemokine ligand 13)
- SPP1 (secreted phosphoprotein 1)
- IL4R (interleukin 4 receptor)
- HAVCR2 (hepatitis A virus cellular receptor 2)
- PDCD1 (programmed cell death 1)
- IL27 (interleukin 27)
- KIR2DS2 (killer cell immunoglobulin like receptor, two Ig domains and short cytoplasmic tail 2)
- PTPN2 (protein tyrosine phosphatase non-receptor type 2)
- PADI4 (peptidyl arginine deiminase 4)
- STAT3 (signal transducer and activator of transcription 3)
- CD14 (CD14 molecule)
- MIF (macrophage migration inhibitory factor)
- IL33R (interleukin 33 receptor)
- TNFSF11 (TNF superfamily member 11)
- TNFRSF6B (TNF receptor superfamily member 6b)
- IL23A (interleukin 23 subunit alpha)
- IL12B (interleukin 12B)
- CRP (C-reactive protein)
- HMOX1 (heme oxygenase 1)
- TLR9 (toll like receptor 9)
- CD28 (CD28 molecule)
- LCE3B (late cornified envelope 3B)
- RETN (resistin)
- ICAM1 (intercellular adhesion molecule 1)
- FCGR3A (Fc gamma receptor IIIa)
- PRTN3 (proteinase 3)
- TNFRSF11A (TNF receptor superfamily member 11a)
- GSTM1 (glutathione S-transferase mu 1)
- KIR2DL2 (killer cell immunoglobulin like receptor, two Ig domains and long cytoplasmic tail 2)
- TIA1 (TIA1 cytotoxic granule associated RNA binding protein)
- CCR6 (C-C motif chemokine receptor 6)
- ZAP70 (zeta chain of T cell receptor associated protein kinase 70)
- CD2 (CD2 molecule)
- TNFSF12 (TNF superfamily member 12)
- OSCAR (osteoclast associated Ig-like receptor)
- IL21R (interleukin 21 receptor)
- CCL2 (C-C motif chemokine ligand 2)
- TNFRSF1B (TNF receptor superfamily member 1B)
- NFKB1 (nuclear factor kappa B subunit 1)
- SAA1 (serum amyloid A1)
- IL18 (interleukin 18)
- PTPN22 (protein tyrosine phosphatase non-receptor type 22)
- TLR3 (toll like receptor 3)
- TNFAIP3 (TNF alpha induced protein 3)
- TRAF1 (TNF receptor associated factor 1)
- CD226 (CD226 molecule)
- IL4 (interleukin 4)
- IL37 (interleukin 37)
- ELAVL1 (ELAV like RNA binding protein 1)
- HLA-C (major histocompatibility complex, class I, C)
- CTLA4 (cytotoxic T-lymphocyte associated protein 4)
- ETS1 (ETS proto-oncogene 1, transcription factor)
- IL33 (interleukin 33)
- RUNX1 (RUNX family transcription factor 1)
- AIF1 (allograft inflammatory factor 1)
- IL2RA (interleukin 2 receptor subunit alpha)
- CD27 (CD27 molecule)
- GSTT1 (glutathione S-transferase theta 1)
- MBL2 (mannose binding lectin 2)
- TNFRSF1A (TNF receptor superfamily member 1A)
- TGFB1 (transforming growth factor beta 1)
- A2M (alpha-2-macroglobulin)
- TNFRSF14 (TNF receptor superfamily member 14)
- MTNR1B (melatonin receptor 1B)
- IL21 (interleukin 21)
- LTA (lymphotoxin alpha)
- FCGR3B (Fc gamma receptor IIIb)
- DNASE2 (deoxyribonuclease 2, lysosomal)
- BIRC5 (baculoviral IAP repeat containing 5)
- CXCL10 (C-X-C motif chemokine ligand 10)
- HLA-DQA1 (major histocompatibility complex, class II, DQ alpha 1)
- FCGR2B (Fc gamma receptor IIb)
- HIF1A (hypoxia inducible factor 1 subunit alpha)
- SLC22A4 (solute carrier family 22 member 4)
- MMP1 (matrix metallopeptidase 1)
- CASP3 (caspase 3)
- IL15 (interleukin 15)
- C5 (complement C5)
- FOXP3 (forkhead box P3)
- CD58 (CD58 molecule)
- TLR10 (toll like receptor 10)
- FCRL3 (Fc receptor like 3)
- PTPRC (protein tyrosine phosphatase receptor type C)
- LILRA3 (leukocyte immunoglobulin like receptor A3)
- IL17A (interleukin 17A)
- CXCR4 (C-X-C motif chemokine receptor 4)
- MIR146A (microRNA 146a)
- IL1B (interleukin 1 beta)
- MDM2 (MDM2 proto-oncogene)
- TRAF6 (TNF receptor associated factor 6)
- VIM (vimentin)
- PRDM1 (PR/SET domain 1)
- IL2 (interleukin 2)
- VEGFA (vascular endothelial growth factor A)
- TNFRSF11B (TNF receptor superfamily member 11b)
- CD4 (CD4 molecule)
- ACE (angiotensin I converting enzyme)
- IL6 (interleukin 6)
- IL22 (interleukin 22)
- ZFP36 (ZFP36 zinc finger CCCH-type)
- TNFSF15 (TNF superfamily member 15)
- HTR2A (5-hydroxytryptamine receptor 2A)
- HLA-G (major histocompatibility complex, class I, G)
